Organism: Canis lupus familiaris
Source: Gene Ontology annotations
Aspect: molecular function
Evidence codes: IBA biological aspect of ancestor

Genes annotated directly (1):
- MINPP1 (multiple inositol-polyphosphate phosphatase 1): enables, IBA

GO term: inositol hexakisphosphate phosphatase activity
Catalysis of the reaction: myo-inositol hexakisphosphate + H2O = myo-inositol pentakisphosphate + phosphate.
Identifier: GO:0004446
Parent terms: is a inositol phosphate phosphatase activity
